TTC5
Homo sapiens, Harmonizome dataset Pathway Commons Protein-Protein Interactions

tetratricopeptide repeat domain 5.  (NCBI Entrez Gene Database, 91875)

Link: http://www.ncbi.nlm.nih.gov/gene/91875
Set type: interacting protein
Association: protein-protein associations from low-throughput or high-throughput protein-protein interaction data
Measurement: association by data aggregation

Genes (9):
EP300, UBC, ELAVL1, ATM, TP53, CUL3, CAND1, HSF1, COPS5
